# MP_ABNORMAL_CIRCULATING_LIPASE_LEVEL

Organism: Mus musculus
Source: MSigDB 2026.2.Mm, Mammalian Phenotype Ontology

any anomaly in the concentration of lipase in the blood, in particular the serum; the measurement of serum lipase activity is widely used for the diagnosis of acute pancreatitis

Members (36):
- Acot12 (acyl-CoA thioesterase 12)
- Arfgef3 (ARFGEF family member 3)
- Cant1 (calcium activated nucleotidase 1)
- Capn12 (calpain 12)
- Ccpg1 (cell cycle progression 1)
- Cenpe (centromere protein E)
- Chaf1b (chromatin assembly factor 1, subunit B)
- Dennd6b (DENN domain containing 6B)
- Foxd2 (forkhead box D2)
- Gins2 (GINS complex subunit 2)
- Idua (iduronidase, alpha-L)
- Iigp1c (interferon inducible GTPase 1C)
- Il4i1 (interleukin 4 induced 1)
- Mettl23 (methyltransferase like 23)
- Mipol1 (mirror-image polydactyly 1)
- Mstn (myostatin)
- Mug1 (murinoglobulin 1)
- Ndufs1 (NADH:ubiquinone oxidoreductase core subunit S1)
- Neto2 (neuropilin (NRP) and tolloid (TLL)-like 2)
- Oma1 (OMA1 zinc metallopeptidase)
- Pacs1 (phosphofurin acidic cluster sorting protein 1)
- Pax5 (paired box 5)
- Pcdhgb2 (protocadherin gamma subfamily B, 2)
- Pcsk9 (proprotein convertase subtilisin/kexin type 9)
- Plekhh1 (pleckstrin homology, MyTH4 and FERM domain containing H1)
- Pzp
- Rabgap1 (RAB GTPase activating protein 1)
- Rxfp2 (relaxin/insulin-like family peptide receptor 2)
- Sgip1 (SH3-domain GRB2-like (endophilin) interacting protein 1)
- Slc40a1 (solute carrier family 40 (iron-regulated transporter), member 1)
- Slc6a15 (solute carrier family 6 (neurotransmitter transporter), member 15)
- Vamp8 (vesicle-associated membrane protein 8)
- Vgll4 (vestigial like family member 4)
- Vps13c (vacuolar protein sorting 13C)
- Yae1d1 (Yae1 domain containing 1)
- Zc3h12a (zinc finger CCCH type containing 12A)

Exact source: MP:0011885
